negative regulation of DNA-templated DNA replication
Rattus norvegicus, Gene Ontology annotations

Any process that stops, prevents, or reduces the frequency, rate or extent of DNA-dependent DNA replication.

Identifier: GO:2000104
Synonyms: negative regulation of DNA-dependent DNA replication
Parent terms: is a negative regulation of DNA replication; is a regulation of DNA-templated DNA replication
Regulates: negatively regulates DNA-templated DNA replication
Child terms with annotated genes: negative regulation of DNA-templated DNA replication initiation (1); negative regulation of DNA endoreduplication (1); replication fork arrest (3); negative regulation of mitochondrial DNA replication (2); negative regulation of DNA strand resection involved in replication fork processing (1); negative regulation of nuclear cell cycle DNA replication (1)
Aspect: biological process
Evidence codes: IEA electronic annotation; ISO sequence orthology

Genes annotated directly (2):
- Gmnn (geminin, DNA replication inhibitor): involved in, IEA; ISO
- Cdt1 (chromatin licensing and DNA replication factor 1): involved in, IEA; ISO

Further genes annotated to more specific terms (7):
- Atg7 (autophagy related 7)
- Dynll1 (dynein light chain LC8-type 1)
- Fbxo5 (F-box protein 5)
- Lig3 (DNA ligase 3)
- Slfn9 (schlafen family member 9)
- Timeless (timeless circadian regulator)
- Tipin (timeless interacting protein)
